# Coronary artery calcification

Organism: Homo sapiens
Source: Harmonizome dataset GWAS Catalog SNP-Phenotype Associations
Set type: phenotype
Association: gene-phenotype associations by manual GWAS curation
Measurement: genetic association by data aggregation from genome-wide association and other genetic association studies

Calcification, that is, pathological deposition of calcium salts, affecting the coronary arteries. (Human Phenotype Ontology, HP_0001717)

Genes (25):
- PHACTR1 (phosphatase and actin regulator 1)
- CDKN2B-AS1 (CDKN2B and CDKN2A antisense cis and trans regulatory RNA 1)
- BLOC1S5-TXNDC5 (BLOC1S5-TXNDC5 readthrough (NMD candidate))
- PRKCA (protein kinase C alpha)
- LOC102724465 (uncharacterized LOC102724465)
- LINC00907 (long independently transcribed non-coding RNA 907)
- KCNK13 (potassium two pore domain channel subfamily K member 13)
- ARMH3 (armadillo like helical domain containing 3)
- WDR33 (WD repeat domain 33)
- STEAP2-AS1 (STEAP2 antisense RNA 1)
- NUMB (NUMB endocytic adaptor protein)
- LRP6 (LDL receptor related protein 6)
- ZFPM2 (zinc finger protein, FOG family member 2)
- PLD5 (phospholipase D family member 5)
- LOC101927667
- SEMA6D (semaphorin 6D)
- ADAMTS7 (ADAM metallopeptidase with thrombospondin type 1 motif 7)
- UTP20 (UTP20 small subunit processome component)
- MROH5 (maestro heat like repeat family member 5 (gene/pseudogene))
- KCNQ3 (potassium voltage-gated channel subfamily Q member 3)
- CDH9 (cadherin 9)
- MSI2 (musashi RNA binding protein 2)
- CAPS2 (calcyphosine 2)
- NRG1 (neuregulin 1)
- ATXN3 (ataxin 3)

Link: https://www.ebi.ac.uk/gwas/search?query=Coronary artery calcification
